BL1032 (ZMYM3)
Homo sapiens, Harmonizome dataset NURSA Protein Complexes

Set type: protein complex
Association: protein-protein complex associations by identification of protein in complex recovered using IP-MS
Measurement: protein complex by immuno-precipitation followed by mass spectrometry

Genes (93):
- FOXO4 (forkhead box O4)
- HNRNPU (heterogeneous nuclear ribonucleoprotein U)
- TUBB4B (tubulin beta 4B class IVb)
- NDRG1 (N-myc downstream regulated 1)
- RPLP0 (ribosomal protein lateral stalk subunit P0)
- ITGB4 (integrin subunit beta 4)
- KDM1A (lysine demethylase 1A)
- KIF5C (kinesin family member 5C)
- RPL8 (ribosomal protein L8)
- HNRNPK (heterogeneous nuclear ribonucleoprotein K)
- NPM1 (nucleophosmin 1)
- DSP (desmoplakin)
- CSTF3 (cleavage stimulation factor subunit 3)
- TUBA1B (tubulin alpha 1b)
- SNRPD3 (small nuclear ribonucleoprotein D3 polypeptide)
- LOC100130283 (uncharacterized LOC100130283)
- PARP1 (poly(ADP-ribose) polymerase 1)
- RPS15A (ribosomal protein S15a)
- PCBP1 (poly(rC) binding protein 1)
- DHX9 (DExH-box helicase 9)
- HSPB1 (heat shock protein family B (small) member 1)
- RPS13 (ribosomal protein S13)
- HSPA1B (heat shock protein family A (Hsp70) member 1B)
- SNRPE (small nuclear ribonucleoprotein polypeptide E)
- ACTB (actin beta)
- RPS19 (ribosomal protein S19)
- HSPA6 (heat shock protein family A (Hsp70) member 6)
- RPS4X (ribosomal protein S4 X-linked)
- RBM39 (RNA binding motif protein 39)
- H2AC8 (H2A clustered histone 8)
- SPAM1 (sperm adhesion molecule 1)
- PDILT (protein disulfide isomerase like, testis expressed)
- RPL23A (ribosomal protein L23a)
- ZMYM3 (zinc finger MYM-type containing 3)
- TUBA3E (tubulin alpha 3e)
- RPL31 (ribosomal protein L31)
- DYNLL2 (dynein light chain LC8-type 2)
- RPL19 (ribosomal protein L19)
- MATR3 (matrin 3)
- RPL35 (ribosomal protein L35)
- MYH9 (myosin heavy chain 9)
- KHDRBS3 (KH RNA binding domain containing, signal transduction associated 3)
- DCD (dermcidin)
- IARS1 (isoleucyl-tRNA synthetase 1)
- TOP2A (DNA topoisomerase II alpha)
- NUCLEOLIN (nucleolin multifunctional protein)
- SUB1 (SUB1 regulator of transcription)
- LCN1 (lipocalin 1)
- RPL22 (ribosomal protein L22)
- LARS1 (leucyl-tRNA synthetase 1)
- CCAR2 (cell cycle and apoptosis regulator 2)
- HSP90AB1 (heat shock protein 90 alpha family class B member 1)
- RPS27A (ribosomal protein S27a)
- CSTF1 (cleavage stimulation factor subunit 1)
- TUBB (tubulin beta class I)
- CSTF2T (cleavage stimulation factor subunit 2 tau variant)
- DSG1 (desmoglein 1)
- RCOR1 (REST corepressor 1)
- HSPA8 (heat shock protein family A (Hsp70) member 8)
- RPL27A (ribosomal protein L27a)
- MPHOSPH8 (M-phase phosphoprotein 8)
- TASOR (transcription activation suppressor)
- MARS1 (methionyl-tRNA synthetase 1)
- DKC1 (dyskerin pseudouridine synthase 1)
- LMNA (lamin A/C)
- RPS14 (ribosomal protein S14)
- TOP2B (DNA topoisomerase II beta)
- EEF1A2 (eukaryotic translation elongation factor 1 alpha 2)
- H2BC10 (H2B clustered histone 10)
- PPIB (peptidylprolyl isomerase B)
- CSTF2 (cleavage stimulation factor subunit 2)
- RPL11 (ribosomal protein L11)
- RPLP2 (ribosomal protein lateral stalk subunit P2)
- EEF1E1 (eukaryotic translation elongation factor 1 epsilon 1)
- HSPA1L (heat shock protein family A (Hsp70) member 1 like)
- VIM (vimentin)
- HSP90AA1 (heat shock protein 90 alpha family class A member 1)
- LYZ (lysozyme)
- SRRM1 (serine and arginine repetitive matrix 1)
- NUMA1 (nuclear mitotic apparatus protein 1)
- SRP14 (signal recognition particle 14)
- RPL27 (ribosomal protein L27)
- PTBP1 (polypyrimidine tract binding protein 1)
- HMGA1 (high mobility group AT-hook 1)
- DNAH2 (dynein axonemal heavy chain 2)
- ACTC1 (actin alpha cardiac muscle 1)
- HSPA5 (heat shock protein family A (Hsp70) member 5)
- DDX5 (DEAD-box helicase 5)
- RPL7 (ribosomal protein L7)
- RBP7 (retinol binding protein 7)
- DDB1 (damage specific DNA binding protein 1)
- TRIM21 (tripartite motif containing 21)
- RARS1 (arginyl-tRNA synthetase 1)
